Transcription factor: Zfp277 (zinc finger protein 277)
Species: Mus musculus
Database: TFLink, small- and large-scale evidence

Targets (1):
- Cdkn2a (cyclin dependent kinase inhibitor 2A)
